# MCM5

Organism: Homo sapiens
Source: miEAA, miRTarBase mature

microRNAs (23):
- hsa-miR-1-3p
- hsa-miR-1207-5p
- hsa-miR-18a-5p
- hsa-miR-193b-3p
- hsa-miR-3184-5p
- hsa-miR-34a-5p
- hsa-miR-423-5p
- hsa-miR-4514
- hsa-miR-4649-5p
- hsa-miR-4692
- hsa-miR-4722-5p
- hsa-miR-4736
- hsa-miR-4763-3p
- hsa-miR-4779
- hsa-miR-484
- hsa-miR-5197-5p
- hsa-miR-6729-5p
- hsa-miR-6820-5p
- hsa-miR-6853-5p
- hsa-miR-7150
- hsa-miR-885-3p
- hsa-miR-885-5p
- hsa-miR-93-5p
